Organism: Gallus gallus
Source: Gene Ontology annotations
Aspect: biological process
Evidence codes: IBA biological aspect of ancestor; IEA electronic annotation

Genes annotated directly (2):
- AASS (aminoadipate-semialdehyde synthase): involved in, IBA; IEA
- PIPOX (pipecolic acid and sarcosine oxidase): involved in, IBA; IEA

Genes annotated directly: involved in, IEA (6):
CRYM GCDH ALDH7A1 DHTKD1 ECHS1 DLD

GO term: L-lysine catabolic process
The chemical reactions and pathways resulting in the breakdown of L-lysine.
Identifier: GO:0019477
Synonyms: L-lysine breakdown; L-lysine catabolism; L-lysine degradation
Parent terms: is a amino acid catabolic process; is a proteinogenic amino acid catabolic process
